Transcription factor: SuUR (Suppressor of Under-Replication)
Species: Drosophila melanogaster
Database: TFLink, small- and large-scale evidence

Targets (5):
CG14630, CG41284, JYalpha, Rpp21, CG33082-RA
